Phenotype: abnormal epidermal lamellar body morphology
Species: Mus musculus
Database: Mouse Genome Informatics, Mammalian Phenotype annotations of single-gene genotypes
Description: any structural anomaly of a membrane-bounded organelle present in the epidermis, specialized for the storage and secretion of various substances (such as glycoproteins and acid phosphates), and which are arranged in the form of tightly packed, concentric, membrane sheets or lamellae
Identifier: MP:0009608
Synonyms: abnormal keratinosome morphology; abnormal lamellar body morphology; abnormal lamellar granule morphology; abnormal Odland body morphology; abnormal skin lamellar body morphology
Parent terms: is a abnormal epidermis stratum granulosum morphology; is a abnormal intracellular organelle morphology

Genes whose perturbation gives this phenotype (13):
- Cers3 (ceramide synthase 3): Cers3<tm1.1Rsnd>/Cers3<tm1.1Rsnd> PMID:22038835
- Cyp4f39 (cytochrome P450, family 4, subfamily f, polypeptide 39): Cyp4f39<em1Akih>/Cyp4f39<em1Akih> PMID:31356814
- Dgat2 (diacylglycerol O-acyltransferase 2): Dgat2<tm1Far>/Dgat2<tm1Far> PMID:14668353
- Nin (ninein): Nin<tm1d(EUCOMM)Hmgu>/Nin<tm1d(EUCOMM)Hmgu> PMID:30923192
- Cd44 (CD44 antigen): Cd44<tm1Hbg>/Cd44<tm1Hbg> PMID:16557236
- Zfp750 (zinc finger protein 750): Zfp750<tm1b(EUCOMM)Wtsi>/Zfp750<tm1b(EUCOMM)Wtsi> PMID:37115925
- Pnpla1 (patatin-like phospholipase domain containing 1): Pnpla1<tm1Murm>/Pnpla1<tm1Murm> PMID:28248300
- Nipal4 (NIPA-like domain containing 4): Nipal4<tm1Akih>/Nipal4<tm1Akih> PMID:29174370
- Rarg (retinoic acid receptor, gamma): Rarg<tm1Ipc>/Rarg<tm1Ipc> PMID:16751185
- Scd2 (stearoyl-Coenzyme A desaturase 2): Scd2<tm1Myz>/Scd2<tm1Myz> PMID:16118274
- Abca12 (ATP-binding cassette, sub-family A member 12): Abca12<tm1Shzu>/Abca12<tm1Shzu> PMID:18632686; Abca12<tm1Lex>/Abca12<tm1Lex> PMID:18957418; Abca12<el12>/Abca12<el12> PMID:18802465; 1 more
- Elovl1 (ELOVL fatty acid elongase 1): Elovl1<tm1.1Akih>/Elovl1<tm1.1Akih> PMID:23689133
- Snap29 (synaptosomal-associated protein 29): Snap29<tm1b(EUCOMM)Wtsi>/Snap29<tm1b(EUCOMM)Wtsi> PMID:26747696
